# positive regulation of artery morphogenesis

Organism: Mus musculus
Source: Gene Ontology annotations
Aspect: biological process
Evidence codes: IMP mutant phenotype

Any process that activates or increases the frequency, rate or extent of artery morphogenesis.

Genes annotated directly (5):
- Akt3 (Akt serine/threonine kinase 3): involved in, IMP PMID:28254819
- Mdk (midkine): involved in, IMP PMID:29233575
- Nfatc3 (nuclear factor of activated T cells, cytoplasmic, calcineurin dependent 3): involved in, IMP PMID:20495147
- Edn1 (endothelin 1): involved in, IMP PMID:20495147
- Rtn4 (reticulon 4): involved in, IMP PMID:19805174

Further genes annotated to more specific terms (4):
- Efnb2 (ephrin B2)
- Ephb4 (Eph receptor B4)
- Notch1 (notch 1)
- Notch4 (notch 4)

Identifier: GO:1905653
Synonyms: positive regulation of arterial morphogenesis; positive regulation of arteriogenesis; up regulation of arterial morphogenesis; up regulation of arteriogenesis; up regulation of artery morphogenesis; up-regulation of arterial morphogenesis
Parent terms: is a positive regulation of developmental process; is a regulation of artery morphogenesis
Regulates: positively regulates artery morphogenesis
Child terms with annotated genes: positive regulation of aorta morphogenesis (4)
